# absent Rathke's pouch

Organism: Mus musculus
Source: Mouse Genome Informatics, Mammalian Phenotype annotations of single-gene genotypes

absence of the diverticulum arsing from the embryonic buccal cavity from which the anterior lobe of the pituitary gland is developed

Genes whose perturbation gives this phenotype (8):
- Bmp4 (bone morphogenetic protein 4): Bmp4<tm1Blh>/Bmp4<tm1Blh> PMID:9806931
- Fgf10 (fibroblast growth factor 10): Fgf10<tm1Ska>/Fgf10<tm1Ska> PMID:11062007
- Fgfr2 (fibroblast growth factor receptor 2): Fgfr2<tm1.1Dsn>/Fgfr2<tm1.1Dsn> PMID:10631169
- Hesx1 (homeobox gene expressed in ES cells): Hesx1<tm1Icar>/Hesx1<tm1Icar> PMID:9620767
- Hhex (hematopoietically expressed homeobox): Hhex<tm1Rbe>/Hhex<tm1Rbe> PMID:10804184
- Nog (noggin): Nog<tm1Amc>/Nog<tm1Amc> PMID:17359964
- Pgap1 (post-GPI attachment to proteins 1): Pgap1<oto>/Pgap1<oto> PMID:10529425
- Rpgrip1l (Rpgrip1-like): Rpgrip1l<tm1Urt>/Rpgrip1l<tm1Urt> PMID:17558409

Identifier: MP:0011759
Synonyms: absent craniobuccal pouch; absent craniopharyngeal pouch
Parent terms: is a abnormal pituitary diverticulum morphology
